Gene list: EIF1AX-AS1
Species: Homo sapiens
Database: Enrichr library lncHUB lncRNA Co-Expression
Set type: genes whose expression correlates most with the named gene across public RNA-seq samples
Resource: https://amp.pharm.mssm.edu/lnchub/

Genes (100):
- TMPPE (transmembrane protein with metallophosphoesterase domain)
- TAS2R4 (taste 2 receptor member 4)
- NPIPB9 (nuclear pore complex interacting protein family member B9)
- N4BP2L2 (NEDD4 binding protein 2 like 2)
- PHIP (PHIP subunit of CUL4-Ring ligase complex)
- NUTM2G (NUT family member 2G)
- RGS18 (regulator of G protein signaling 18)
- GAPT (GRB2 binding adaptor protein, transmembrane)
- ANKRD36B (ankyrin repeat domain 36B)
- EBLN2 (endogenous Bornavirus like nucleoprotein 2)
- CNTRL (centriolin)
- TAS2R43 (taste 2 receptor member 43)
- SPDYE9 (speedy/RINGO cell cycle regulator family member E9)
- ATP8B4 (ATPase phospholipid transporting 8B4 (putative))
- ABHD18 (abhydrolase domain containing 18)
- TAS2R13 (taste 2 receptor member 13)
- CCDC200 (coiled-coil domain containing 200)
- SPN (sialophorin)
- NPIPB8 (nuclear pore complex interacting protein family member B8)
- ZNF207 (zinc finger protein 207)
- RBM26 (RNA binding motif protein 26)
- SHPRH (SNF2 histone linker PHD RING helicase)
- ANKRD44 (ankyrin repeat domain 44)
- ARL17B (ARF like GTPase 17B)
- TAS2R46 (taste 2 receptor member 46)
- PUS7L (pseudouridine synthase 7 like)
- SPDYE8 (speedy/RINGO cell cycle regulator family member E8)
- INO80D (INO80 complex subunit D)
- POU2F1 (POU class 2 homeobox 1)
- ZNF326 (zinc finger protein 326)
- POU5F2 (POU domain class 5, transcription factor 2)
- BTBD18 (BTB domain containing 18)
- TAS2R50 (taste 2 receptor member 50)
- S100Z (S100 calcium binding protein Z)
- UBN2 (ubinuclein 2)
- ADGRE2 (adhesion G protein-coupled receptor E2)
- OCLM
- BIN2 (bridging integrator 2)
- ARID1B (AT-rich interaction domain 1B)
- SMG1 (SMG1 nonsense mediated mRNA decay associated PI3K related kinase)
- ZNF808 (zinc finger protein 808)
- ATAD2B (ATPase family AAA domain containing 2B)
- MPHOSPH9 (M-phase phosphoprotein 9)
- ZNF852 (zinc finger protein 852)
- SPDYE21 (speedy/RINGO cell cycle regulator family member E21)
- HELB (DNA helicase B)
- RSKR (ribosomal protein S6 kinase related)
- SPDYE2B (speedy/RINGO cell cycle regulator family member E2B)
- SPDYE2 (speedy/RINGO cell cycle regulator family member E2)
- TYW5 (tRNA-yW synthesizing protein 5)
- SREK1 (splicing regulatory glutamic acid and lysine rich protein 1)
- GCNT7 (glucosaminyl (N-acetyl) transferase family member 7)
- ZNF26 (zinc finger protein 26)
- ANKRD36 (ankyrin repeat domain 36)
- VPS13C (vacuolar protein sorting 13 homolog C)
- ZNF81 (zinc finger protein 81)
- TNRC6B (trinucleotide repeat containing adaptor 6B)
- ANKAR (ankyrin and armadillo repeat containing)
- OGT (O-linked N-acetylglucosamine (GlcNAc) transferase)
- ITGA4 (integrin subunit alpha 4)
- ZNF460 (zinc finger protein 460)
- SPDYE6 (speedy/RINGO cell cycle regulator family member E6)
- PAN3 (poly(A) specific ribonuclease subunit PAN3)
- TET2 (tet methylcytosine dioxygenase 2)
- NPIPB6 (nuclear pore complex interacting protein family member B6)
- HYCC2 (hyccin PI4KA lipid kinase complex subunit 2)
- ZNF518A (zinc finger protein 518A)
- AGO3 (argonaute RISC catalytic component 3)
- NKTR (natural killer cell triggering receptor)
- GAB3 (GRB2 associated binding protein 3)
- TAS2R30 (taste 2 receptor member 30)
- LRRC37A2 (leucine rich repeat containing 37 member A2)
- RPA4 (replication protein A4)
- SPDYE5 (speedy/RINGO cell cycle regulator family member E5)
- MIS18BP1 (MIS18 binding protein 1)
- TAS2R19 (taste 2 receptor member 19)
- CD160 (CD160 molecule)
- PROX2 (prospero homeobox 2)
- LRRC37A (leucine rich repeat containing 37A)
- C11orf65 (chromosome 11 open reading frame 65)
- ATXN3 (ataxin 3)
- AGO4 (argonaute RISC component 4)
- C6orf163 (chromosome 6 open reading frame 163)
- HELZ (helicase with zinc finger)
- TSSK4 (testis specific serine kinase 4)
- SPDYE16 (speedy/RINGO cell cycle regulator family member E16)
- IRAK3 (interleukin 1 receptor associated kinase 3)
- MYSM1 (Myb like, SWIRM and MPN domains 1)
- NFAT5 (nuclear factor of activated T cells 5)
- SPDYE1 (speedy/RINGO cell cycle regulator family member E1)
- ZNF451 (zinc finger protein 451)
- ARL17A (ARF like GTPase 17A)
- USP15 (ubiquitin specific peptidase 15)
- ADAT2 (adenosine deaminase tRNA specific 2)
- ARL13A (ARF like GTPase 13A)
- ZMYM6 (zinc finger MYM-type containing 6)
- RC3H1 (ring finger and CCCH-type domains 1)
- ATAD5 (ATPase family AAA domain containing 5)
- LCOR (ligand dependent nuclear receptor corepressor)
- ANKRD61 (ankyrin repeat domain 61)
